# positive regulation of autophagosome assembly

Organism: Mus musculus
Source: Gene Ontology annotations
Aspect: biological process
Evidence codes: IBA biological aspect of ancestor; IEA electronic annotation; IMP mutant phenotype; ISO sequence orthology; ISS sequence or structural similarity

Any process that activates or increases the frequency, rate or extent of autophagic vacuole assembly.

Genes annotated directly (14):
- Rab3gap2 (RAB3 GTPase activating protein subunit 2): involved in, ISS
- Snx4 (sorting nexin 4): involved in, ISS; IBA; IEA; ISO
- Rab3gap1 (RAB3 GTPase activating protein subunit 1): involved in, ISS; IBA
- Snx18 (sorting nexin 18): involved in, ISS; ISO
- Elapor1 (endosome-lysosome associated apoptosis and autophagy regulator 1): involved in, ISO
- Snx7 (sorting nexin 7): involved in, ISS; ISO
- Becn1 (beclin 1, autophagy related): involved in, ISO; IEA
- Moap1 (modulator of apoptosis 1): involved in, IMP PMID:33783314; IEA; ISO
- Atm (ataxia telangiectasia mutated): acts upstream of or within, ISO | involved in, IEA; ISO
- Atg7 (autophagy related 7): involved in, ISO
- Chek2 (checkpoint kinase 2): acts upstream of or within, ISO | involved in, IEA; ISO
- Ulk1 (unc-51 like kinase 1): involved in, ISO
- Lrsam1 (leucine rich repeat and sterile alpha motif containing 1): involved in, ISS; IEA
- Sh3glb1 (SH3-domain GRB2-like B1 (endophilin)): involved in, IMP PMID:21068542; IEA; ISO

Genes annotated directly: involved in, ISS; IEA; ISO (4):
Atg2a, Snx30, Wdr45, Wipi1

Genes annotated directly: involved in, IEA; ISO (6):
Pip4k2a, Pip4k2b, Pip4k2c, Ralb, Trim32, Usp33

Identifier: GO:2000786
Synonyms: positive regulation of autophagic vacuole assembly; positive regulation of autophagosome biosynthesis; positive regulation of autophagosome formation
Parent terms: is a positive regulation of macroautophagy; is a positive regulation of vacuole organization; is a positive regulation of organelle assembly; is a regulation of autophagosome assembly
Regulates: positively regulates autophagosome assembly
